Organism: Arabidopsis thaliana
Source: Gene Ontology annotations
Aspect: molecular function
Evidence codes: IBA biological aspect of ancestor

Genes annotated directly (1):
- AT5G40670 (PQ-loop repeat family protein / transmembrane family protein): enables, IBA

GO term: L-cystine transmembrane transporter activity
Enables the transfer of L-cystine from one side of a membrane to the other.
Identifier: GO:0015184
Parent terms: is a sulfur amino acid transmembrane transporter activity; is a L-amino acid transmembrane transporter activity; is a modified amino acid transmembrane transporter activity
